Organism: Homo sapiens
Source: ChEA3 tissue library, circulatory
Content: genes co-expressed with the factor in samples of this tissue

Co-expressed genes (300):
RP11-176H8.1, ZNF805, RP11-5N19.3, BIRC6, CTB-20D2.1, TAS2R50, ERVFRD-1, ZNF451, UBE2CP1, ACOX1, RP11-631M21.7, WDR7, DMXL1, DST, SAMD11P1, RP11-214J9.1, CEP192, SLC25A39P1, RP11-169K17.2, CCNJP2, DUTP7, AP004289.1, RP11-17E4.1, DOP1A, RP11-252A24.2,
INVS, UBR2, ZBED6, KRT18P57, MIB1, RP11-160A9.3, COX5BP3, CTD-2381F24.1, THADA, AC121251.1, B3GALNT2, USP9X, ZNF808, KDM5A, RP11-320P11.1, SLC60A2, RP11-491H9.3, RP11-486G15.1, RP11-603K19.1, RPL12P20, RP11-801G16.2, AP004290.1, ZNF124, TULP4, RBM22P4,
PRR13P1, CTD-2540L5.9, SPG11, ERCC6L2, SPTBN1, MKRN5P, TYRO3P, ZNF264, RLIM, ZNF407, PTPN20, TVP23CP1, TAS2R12P, KRT18P31, ZNF236, NDUFA9P1, INSL6, RCVRN, NIP7P3, EDDM3CP, NEK4, RP11-767L7.2, ATP6V0E1P1, RP11-797J4.1, PHB1P12,
ZDBF2, RPL17P17, POFUT3, RP11-235P11.1, RBM15, AC003989.4, ZYG11B, AC004945.1, KRT18P60, PTPN4, RBSN, SETX, SLC35F5, RP11-208G20.3, SNRPCP4, NBEAL1, RP11-673D15.8, RP11-956A19.1, RP11-445J14.1, RP11-123C21.3, RP4-728D4.3, HAPSTR1, RP11-239C9.1, ZNF417, SUMO2P14,
NBAS, SMG1P6, CHCHD4P5, HECTD1, ZNF160, RPS3P2, UBR5, CDHR5, DYRK1A, SLC1A6, TBCK, ZNF557, TAS2R43, RP11-1029M24.4, RNF169, MRPS6P2, RP11-701H24.9, CACUL1, PCCA, ZNF426, HERC1, AC003989.3, MYO9A, FP325331.1, RP11-278C7.2,
USP34, MDN1, TAS2R19, FBXL4, TRAPPC8, PDZD9, AC006994.1, RPL23AP36, SOCS6, PTAR1, ZZZ3, RPL7L1P9, RP11-402L5.2, ZNF772, AC007312.3, CLASP2, LRIG2, RGPD5, TBL1XR1, VCPIP1, SYDE2, HMGN1P12, VPS13C, CPLANE1, BLTP1,
RP11-674I16.1, RLF, NANOGP5, VPS13D, ZNF586, TTC21B, SMG1P3, TAS2R46, RP11-631M6.3, CTC-527H23.1, CEP97, NDUFA3P2, USP24, SMG1P5, PSMD10P1, NBEA, PRELID1P3, POLHP1, ADGB, RP11-274B21.1, MACF1, RANBP17, RDH16, TOGARAM1, GPATCH2L,
AC006355.3, PPP6R3, RP11-475E11.2, RP11-293A21.2, PRDX2P3, FEM1B, RP11-180P8.5, RP4-687K1.2, CHD9, MAPK6P3, CTD-2566J3.2, OTUD7B, SRMP2, ZBTB11, ATR, RIF1, CTD-2522E6.4, PHB1P2, VENTXP6, DENND4C, ZNF765, TIMM9P1, ZNF250, RP3-522J7.5, ZNF555,
VPS8, YBX1P3, GOLGA3, PALS2, CHP2, RPL13P4, RP11-201O14.1, RP11-274J7.3, SMAD4, STMN4, RP5-979D14.1, SMG1P4, SBNO1, UBR3, LTN1, ZNF252P, RP11-384A12.1, RP11-329J18.4, GAPVD1, WDFY3, FTH1P24, RP11-430C7.2, SBF2, MED13, RPS29P22,
VPS13B, CBX3P3, RAP2A, RP11-311B14.1, PIKFYVE, HCFC2, CIMAP1A, BRWD1, HTR1DP1, ZNF484, PCNX1, RP11-532F6.2, CSPG4P11, MEGF11, HMBOX1, ZNF587B, ZNF780A, USP37, ALMS1, RP11-21M7.2, RP11-52I18.1, ATAD2B, CDK13, RAB5CP1, RNF217,
ARHGEF12, PRR14L, TAS2R31, KIAA0825, RP11-568G11.5, CRYBG3, HMGN2P38, ANGEL2, OSTCP8, CYCSP29, PRH2, UBR1, RP13-1056D16.2, PRDM9, LSM1P1, NF1, TAOK1, HNRNPMP1, RP11-406H23.5, MLH3, PRDX3P4, FRYL, ZNF549, TASOR, HMGB3P9,
RAB3GAP2, ANKRD36C, NMNAT1, HSPA8P19, BANF1P1, CCND2, RP11-212D19.5, TNKS, AFG2A, HACE1, EDRF1, ARMC3, PANK3, AC066692.3, PPP1R26P1, NDUFS1, TAS2R20, TNPO1P1, FER, TAF1, RP11-317B17.4, TMEM14EP, ELOBP4, GS1-165B14.2, BCAS3

Transcription factor: ZNF460 (zinc finger protein 460)
